# nitrogen compound metabolic process

Organism: Homo sapiens
Source: miEAA, miRPathDB GO Biological process mature

microRNAs (208):
hsa-miR-181c-5p, hsa-miR-144-5p, hsa-let-7a-5p, hsa-miR-6824-5p, hsa-miR-891b, hsa-miR-126-3p, hsa-miR-363-3p, hsa-miR-96-5p, hsa-miR-205-5p, hsa-miR-30d-5p, hsa-miR-4262, hsa-miR-34a-3p, hsa-miR-198, hsa-miR-195-5p, hsa-miR-454-3p, hsa-miR-3191-5p, hsa-miR-20b-5p, hsa-miR-6888-5p, hsa-miR-30c-5p, hsa-miR-452-5p, hsa-miR-17-3p, hsa-miR-625-3p, hsa-miR-218-5p, hsa-miR-625-5p, hsa-miR-29b-3p,
hsa-miR-141-3p, hsa-miR-26a-5p, hsa-miR-6881-5p, hsa-let-7b-3p, hsa-miR-515-3p, hsa-miR-106b-3p, hsa-miR-3973, hsa-miR-133b, hsa-let-7b-5p, hsa-miR-199b-5p, hsa-miR-31-5p, hsa-miR-6076, hsa-miR-5681b, hsa-miR-320b, hsa-miR-184, hsa-miR-15b-5p, hsa-miR-125a-5p, hsa-miR-25-3p, hsa-miR-16-5p, hsa-miR-766-3p, hsa-miR-331-3p, hsa-miR-29c-3p, hsa-miR-92a-3p, hsa-miR-423-5p, hsa-miR-200a-3p,
hsa-miR-100-5p, hsa-miR-155-5p, hsa-miR-9-5p, hsa-miR-106b-5p, hsa-miR-10b-5p, hsa-miR-93-5p, hsa-miR-181d-5p, hsa-miR-145-5p, hsa-miR-206, hsa-miR-935, hsa-miR-1246, hsa-miR-744-5p, hsa-miR-27a-3p, hsa-miR-21-5p, hsa-miR-31-3p, hsa-miR-518b, hsa-miR-199a-5p, hsa-let-7c-5p, hsa-miR-185-5p, hsa-miR-497-5p, hsa-miR-30e-5p, hsa-miR-518a-3p, hsa-let-7f-1-3p, hsa-miR-125b-5p, hsa-miR-140-5p,
hsa-miR-541-5p, hsa-miR-10a-5p, hsa-miR-99a-5p, hsa-miR-139-5p, hsa-miR-301a-5p, hsa-miR-6800-5p, hsa-miR-34a-5p, hsa-miR-484, hsa-miR-624-3p, hsa-miR-505-5p, hsa-miR-1229-3p, hsa-miR-101-3p, hsa-miR-1179, hsa-miR-210-3p, hsa-miR-4666a-3p, hsa-miR-212-3p, hsa-miR-582-5p, hsa-miR-146a-5p, hsa-miR-224-5p, hsa-miR-130a-3p, hsa-miR-4278, hsa-miR-301b-3p, hsa-miR-3201, hsa-miR-149-5p, hsa-miR-1181,
hsa-miR-424-5p, hsa-miR-302a-5p, hsa-miR-4678, hsa-miR-143-3p, hsa-miR-130b-3p, hsa-miR-381-3p, hsa-miR-519e-3p, hsa-miR-3611, hsa-miR-181a-5p, hsa-miR-200c-3p, hsa-miR-215-5p, hsa-miR-503-5p, hsa-miR-1185-1-3p, hsa-miR-6872-5p, hsa-miR-29a-3p, hsa-miR-4699-5p, hsa-miR-6838-5p, hsa-miR-92a-2-5p, hsa-miR-203a-3p, hsa-miR-300, hsa-miR-675-5p, hsa-miR-4472, hsa-miR-342-3p, hsa-miR-4447, hsa-miR-23a-3p,
hsa-miR-4325, hsa-miR-22-3p, hsa-miR-6789-5p, hsa-miR-653-5p, hsa-miR-148a-3p, hsa-miR-494-3p, hsa-miR-92a-1-5p, hsa-miR-103a-3p, hsa-miR-27b-3p, hsa-miR-943, hsa-miR-92b-3p, hsa-miR-33a-5p, hsa-miR-652-3p, hsa-miR-877-3p, hsa-miR-23b-3p, hsa-miR-367-3p, hsa-miR-770-5p, hsa-miR-1180-3p, hsa-miR-615-3p, hsa-miR-4318, hsa-miR-107, hsa-miR-6797-3p, hsa-miR-19b-3p, hsa-miR-4295, hsa-miR-222-3p,
hsa-miR-548at-5p, hsa-miR-543, hsa-miR-1255a, hsa-miR-98-3p, hsa-miR-1185-2-3p, hsa-miR-324-5p, hsa-miR-361-5p, hsa-miR-451a, hsa-miR-1297, hsa-miR-324-3p, hsa-miR-378a-3p, hsa-miR-1296-5p, hsa-miR-548e-5p, hsa-miR-183-5p, hsa-miR-646, hsa-miR-518d-3p, hsa-miR-548c-3p, hsa-let-7e-5p, hsa-miR-301a-3p, hsa-miR-106a-5p, hsa-let-7f-2-3p, hsa-miR-223-3p, hsa-miR-192-5p, hsa-miR-6504-5p, hsa-miR-423-3p,
hsa-miR-24-3p, hsa-miR-518c-3p, hsa-miR-3925-3p, hsa-miR-98-5p, hsa-miR-20a-5p, hsa-miR-3064-5p, hsa-miR-32-5p, hsa-miR-4712-5p, hsa-miR-429, hsa-miR-196b-5p, hsa-miR-30b-5p, hsa-miR-152-3p, hsa-miR-221-3p, hsa-miR-30a-5p, hsa-miR-4791, hsa-miR-144-3p, hsa-miR-135a-5p, hsa-miR-1255b-5p, hsa-miR-17-5p, hsa-miR-19a-3p, hsa-miR-296-3p, hsa-miR-128-3p, hsa-miR-524-5p, hsa-miR-181b-5p, hsa-miR-200b-3p,
hsa-let-7a-3p, hsa-miR-193b-3p, hsa-miR-6826-5p, hsa-miR-138-5p, hsa-miR-18a-5p, hsa-miR-15a-5p, hsa-miR-561-3p, hsa-miR-186-5p
